Gene list: Hematopoietic Stem cell:Breast
Species: Homo sapiens
Database: Enrichr library CellMarker Augmented 2021
Set type: marker genes of a cell type
Resource: http://biocc.hrbmu.edu.cn/CellMarker/

Genes (100):
IL33, COL14A1, ACKR1, MYCN, COL1A2, SERPING1, LYVE1, LDB2, MMRN1, FXYD6, ENPP2, PREX2, ZNF521, TPSAB1, ADGRF5, SEMA6A, ECSCR, MXRA5, HEPH, PTPRT, RGS5, SPON1, C1QTNF5, FMOD, GJA4,
CALCRL, FMO2, KIT, ELN, THSD7A, RAI2, RGS7BP, CLEC14A, TEK, ITGA8, RNASE1, FAM107A, RCAN2, SFRP2, ZNF423, CDH5, SPARCL1, TMEM132C, CPXM1, PDZRN4, APLNR, SHROOM4, GNA14, ADRA2A, TCF4,
IGFBP5, A2M, SHISA6, ARHGEF15, ERG, CACNA1C, FGD5, CPA3, ASXL3, TIE1, BCL6B, PTPRD, NTRK2, PCDH17, SORBS1, RUNX1T1, ADGRL4, KALRN, NYNRIN, ITGA9, ITIH5, FREM1, CYYR1, RAMP2, FHL5,
CD34, DCHS1, PLVAP, MYCT1, TSPAN11, EDNRB, RASL12, MFAP4, SMOC2, FLT1, CXCL12, CHL1, VWF, RAMP3, KDR, APCDD1, CHRDL1, SULT1C4, CD200, PROM1, PDGFRA, FRZB, AEBP1, TRIL, AQP1
